Organism: Pseudomonas aeruginosa PAO1
Source: Gene Ontology annotations
Aspect: molecular function
Evidence codes: IBA biological aspect of ancestor; IDA direct assay; IEA electronic annotation

Genes annotated directly (3):
- dacC (D-ala-D-ala-carboxypeptidase): enables, IEA
- mrcB (penicillin-binding protein 1B): enables, IEA
- ponA (penicillin-binding protein 1A): enables, IDA PMID:9358038; IEA

Genes annotated directly: enables, IEA; IBA (4):
- ftsI (penicillin-binding protein 3)
- PA5514 (beta-lactamase)
- pbpA (penicillin-binding protein 2)
- pbpC (penicillin-binding protein 3A)

GO term: penicillin binding
Binding to penicillin, an antibiotic that contains the condensed beta-lactamthiazolidine ring system.
Identifier: GO:0008658
Parent terms: is a monocarboxylic acid binding; is a heterocyclic compound binding; is a sulfur compound binding
